Gene set: Hydrocephalus
Species: Homo sapiens
Database: Harmonizome dataset CTD Gene-Disease Associations
Description: A cerebral degeneration characterized by an abnormal accumulation of cerebrospinal fluid in the ventricles of the brain, leading to progressive enlargement of the head. (Human Disease Ontology, DOID_10908)
Link: http://ctdbase.org/detail.go?type=disease&acc=MESH:D006849
Set type: disease
Association: gene-disease associations by manual literature curation
Measurement: association by literature curation

Genes (43):
IFT122, THAS, HYDIN, CRPPA, BAX, COL1A1, HOXA3, DSC2, TFRC, IGF1, CASP3, THBS1, MMP13, E2F1, CDKN1A, CHEK1, TP53, FGF4, ALB, ATP6V0C, MLLT3, FOXJ1, H2AX, CAT, SLIT3,
PDGFRA, ANK2, VEGFA, PLP1, TNF, TAGLN, PPM1B, STX3, ADCY7, SPARC, ARF1, HBEGF, TGFB1I1, TGFBR2, BCL2, PTGS2, GLDC, CYP3A4
